# mitotic sister chromatid cohesion

Organism: Sus scrofa
Source: Gene Ontology annotations
Aspect: biological process
Evidence codes: IBA biological aspect of ancestor; IEA electronic annotation

The cell cycle process in which the sister chromatids of a replicated chromosome are joined along the entire length of the chromosome, from their formation in S phase through metaphase during a mitotic cell cycle. This cohesion cycle is critical for high fidelity chromosome transmission.

Genes annotated directly (2):
- LOC102159861 (sister chromatid cohesion protein PDS5 homolog A): involved in, IEA; IBA
- PDS5B (PDS5 cohesin associated factor B): involved in, IEA; IBA

Genes annotated directly: involved in, IBA (5):
ESCO2, SMC3, NAA50, CDCA5, ESCO1

Genes annotated directly: involved in, IEA (5):
DSCC1, NIPBL, POGZ, HASPIN, MAU2

Further genes annotated to more specific terms (3):
SGO1, SGO2, RB1

Identifier: GO:0007064
Parent terms: is a sister chromatid cohesion
Child terms with annotated genes: establishment of mitotic sister chromatid cohesion (2); maintenance of mitotic sister chromatid cohesion (4); mitotic sister chromatid cohesion, centromeric (3)
